GO0070410 co smad binding
Homo sapiens, miEAA, miRWalk GO mature

microRNAs (28):
hsa-miR-200a-3p hsa-miR-26a-5p hsa-miR-18a-5p hsa-miR-1180-3p hsa-miR-186-5p hsa-miR-26b-5p hsa-miR-324-5p hsa-miR-30a-5p hsa-miR-200b-3p hsa-miR-30c-5p hsa-miR-652-3p hsa-miR-520h hsa-miR-21-5p hsa-miR-744-5p hsa-miR-10b-5p hsa-miR-19b-3p hsa-miR-330-3p hsa-miR-16-5p hsa-miR-30d-5p hsa-miR-193b-3p hsa-miR-17-5p hsa-miR-222-3p hsa-miR-335-5p hsa-miR-484 hsa-let-7a-3p
hsa-miR-30b-5p hsa-miR-92a-3p hsa-miR-155-5p
